EARLY REPOLARIZATION ASSOCIATED WITH VENTRICULAR FIBRILLATION
Homo sapiens, DisGeNET, all sources

UMLS: C3150852
Class: Disease or Syndrome

Score below 0.1, mostly text-mined (7):
SCN5A, CACNA1C, DPP6, DSP, KCND3, KCNE1, KCNJ8
